Phenotype: abnormal Wnt signaling pathway
Species: Xenopus tropicalis
Database: Xenbase phenotype annotations
Description: Abnormal Wnt signaling pathway.
Identifier: XPO:0131738

Genes whose perturbation gives this phenotype (4):
- akt1 (AKT serine/threonine kinase 1): mRNA injection PMID:33318149
- ctnnb1 (catenin beta 1): morpholino injection PMID:32894225
- ddx3x (DEAD-box helicase 3 X-linked): morpholino injection PMID:33318149
- hif1a (hypoxia inducible factor 1 subunit alpha): morpholino injection PMID:35065905
